Organism: Mus musculus
Source: miEAA, miRWalk GO mature

microRNAs (16):
- mmu-let-7b-5p
- mmu-miR-122-5p
- mmu-miR-124-3p
- mmu-miR-145a-5p
- mmu-miR-15a-5p
- mmu-miR-17-5p
- mmu-miR-219a-5p
- mmu-miR-223-3p
- mmu-miR-24-3p
- mmu-miR-26a-5p
- mmu-miR-27b-3p
- mmu-miR-297a-5p
- mmu-miR-301b-3p
- mmu-miR-340-5p
- mmu-miR-425-5p
- mmu-miR-541-5p

microRNA set: GO0071560 cellular response to transforming growth factor beta stimulus
